# resistance to chemicals: increased (H55 therapeutic)

Organism: Candida albicans SC5314
Source: Candida Genome Database phenotype annotations

Genes whose perturbation gives this phenotype (3):
- UME6 (Zn(II)2Cys6 transcription factor UME6): overexpression, homozygous diploid, classical genetics PMID:37160123
- ERG6 (sterol 24-C-methyltransferase): reduction of function, homozygous diploid, classical genetics PMID:37160123
- NRG1 (Nrg1p): reduction of function, homozygous diploid, classical genetics PMID:37160123

Parent terms: is a resistance to chemicals: increased
